# NADP binding

Organism: Homo sapiens
Source: Harmonizome dataset GO Molecular Function Annotations 2025
Set type: molecular function
Association: gene-molecular function associations from curated gene annotations
Measurement: association by literature curation

Genes (38):
CBR3, CBR4, CRYM, CRYZ, CRYZL1, CYBB, DECR1, DHCR7, DHFR, DHFR2, DPYD, DUOX1, DUS2, GLYAT, GMDS, GRHPR, HMGCR, HSD11B1, HSD17B1, KCNAB1, KDSR, LBR, MTRR, NANOS1, NANOS2,
NANOS3, NDOR1, NNT, NOX1, NOX5, PCDHB16, PCDHGA5, PHGDH, QDPR, TACR1, TM7SF2, TP53I3, UBL4A

Link: http://amigo.geneontology.org/amigo/term/GO:0050661
